Pigmentary iris degeneration
Homo sapiens, Enrichr library DisGeNET

Set type: genes associated with a disease
Resource: https://www.disgenet.org

Genes (28):
ADGRV1, BEST1, CDH23, CEP78, CIB2, CLRN1, HARS1, IMPG1, IMPG2, LYST, MC1R, MT-TS2, MYO5A, MYO7A, OCA2, PCDH15, PCYT1A, PDZD7, PITX2, PRPH2, SLC45A2, TYR, TYRP1, USH1C, USH1G,
USH2A, WHRN, XYLT2
